Organism: Homo sapiens
Source: miEAA, Cellular miRNAome Highly expressed mature

microRNAs (15):
hsa-let-7a-5p, hsa-let-7f-5p, hsa-miR-100-5p, hsa-miR-10a-5p, hsa-miR-10b-5p, hsa-miR-127-3p, hsa-miR-143-3p, hsa-miR-181a-5p, hsa-miR-21-5p, hsa-miR-22-3p, hsa-miR-222-3p, hsa-miR-26a-5p, hsa-miR-27a-3p, hsa-miR-30a-5p, hsa-miR-92a-3p

microRNA set: Highly expressed in Myoblast fetal
